Endocardial fibroelastosis
Homo sapiens, Enrichr library Rare Diseases AutoRIF ARCHS4 Predictions

Set type: genes associated with a disease
Resource: https://amp.pharm.mssm.edu/geneshot/

Genes (200):
ABLIM1, AC013461.1, ACADVL, ACO2, ACTA1, ACTN2, ADCY5, ADPRHL1, ADSS1, AGL, ALPK2, ALPK3, AMPD1, ANKRD1, ANKRD2, APOBEC2, ASB10, ASB11, ASB2, ATP2A1, ATP2A2, C10orf71, CACNA1S, CAND2, CASQ1,
CASQ2, CAVIN4, CH17-472G23.4, CKM, CKMT2, CLIC5, CMYA5, COQ8A, CORO6, COX6A2, CPT1B, CSRP3, CTNNA3, DCAF6, DES, DHRS7C, DUSP3, ENO3, ESRRA, FABP3, FBXO40, FHL1, FHL2, FHOD3, FITM1,
FXYD1, FYCO1, GOT1, GPD1L, GYS1, HHATL, HJV, HRC, HSPB2-C11orf52, HSPB3, HSPB6, HSPB7, HSPB8, ITGA7, ITGB1BP2, JPH2, KIF13A, KIF1C, KLHL31, KLHL38, KLHL41, LAMA2, LDB3, LDHD, LIMS2,
LMOD2, LRRC14B, LRRC2, LRRC39, MAP4, MAPKAPK2, MB, MFN2, MLIP, MYADML2, MYBPC1, MYBPC3, MYH6, MYH7, MYL2, MYL3, MYL4, MYL7, MYO18A, MYO18B, MYOM1, MYOM2, MYOM3, MYOT, MYOZ1,
MYOZ2, MYPN, MYZAP, NEBL, NEXN, NFE2L1, NKX2-5, NMRK2, NPY6RP, NRAP, NT5C1A, OBSCN, OGDH, PACSIN3, PALM2AKAP2, PDE4DIP, PDLIM3, PDLIM5, PEBP4, PERM1, PFKM, PGAM2, PGM1, PKP2, PLN,
PLPP7, POPDC1, POPDC2, PPP1R12B, PPP1R3A, PPP1R3C, PRKACA, PROB1, PRSS42P, PRSS44P, PTP4A3, PYGM, RBM24, RHOQ, RP11-415I12.2, RP11-766F14.2, RPL3L, RPL7P3, RYR2, S100A1, SCN4A, SCN5A, SEMA6C, SGCA, SGCG,
SH3BGR, SH3RF2, SHISA4, SLC25A4, SLC41A1, SLC4A3, SLN, SMCO1, SMPX, SMTNL2, SMYD1, SNTA1, SORBS1, SORBS2, SPEG, SPHKAP, SRL, STYXL2, SVIL, SYNM, SYNPO, SYNPO2L, SYPL2, TACC2, TCAP,
TCEA3, TECRL, TMEM38A, TNNC1, TNNI1, TNNI2, TNNI3, TNNI3K, TNNT1, TNNT2, TNNT3, TOM1L2, TPM2, TRDN, TRIM54, TRIM63, TSPAN9, TTN, TXLNB, UNC45B, USP13, WI2-1896O14.1, XIRP1, XIRP2, ZBTB47
